Organism: Mus musculus
Source: Enrichr library miRTarBase 2017
Set type: experimentally supported targets of a microRNA
Resource: http://mirtarbase.mbc.nctu.edu.tw/

Genes (234):
Zfp354a, Slc6a8, Tmprss13, Oip5, Klhl21, Rraga, Rbm47, Ccdc169, Acot11, Unc5c, Satb2, Septin11, Azi2, Tnfsf10, Tlr4, Pard6b, Atosb, Chic1, Ccpg1, Fbxo45, Mylk, Slc41a3, Haus2, Piga, Spta1,
Dnajb6, Anln, Atp7a, Ankle1, Gpd1l, ZNF446, Prr5, Lzts3, Tll1, Bbc3, Nfatc2, Loxl3, Arl15, Gfod1, Casz1, Klf8, Csrnp3, Ccdc138, Atg10, Trhr, Jag2, Atf2, Tubal3, Psd3, Rnf157,
B3gnt2, Bpifc, Wfs1, Sass6, Cytip, Slc16a10, Ccna2, Slc16a9, Casp8, Tmem201, Fam107a, H4c2, KIAA1143, Ctif, Gsk3b, Epha4, Rsbn1l, Usp27x, Zbtb41, Pgm2l1, ZNF669, Nxpe3, ZNF839, Chek1, Chsy3,
Syt2, Fhip2b, E2f1, Slc12a2, Piwil2, Ephb3, Otog, Septin3, Mast4, Cdk19, Slc47a1, Il15ra, Tigd5, Dzank1, Bub1, Rbbp9, Ociad2, Plag1, Grik3, Ids, Insig2, Cebpa, Tnrc6b, Ldb3, Snx27,
Hook3, Oas3, Fam168b, Diras2, Ido2, Fam114a1, H1f3, Stxbp6, Plxna1, Rnf152, C2cd4c, Pcgf2, Kcna4, Slc10a5, Slfn5, Acvr2a, Plau, Asb13, Zbtb39, Sh3kbp1, Mtf1, Iws1, Slc25a46, Phtf2, Cnr1,
Pik3r1, Phactr2, Htt, C16ORF52, Cops7b, Fndc3a, Tas1r3, Sytl4, Mrps24, Iars2, Gabpb1, Fbxl14, Dusp18, Pitpnb, Ston2, Kif1b, Ppp1r14c, Gngt1, Bsn, Tmem161b, Ppargc1a, Gxylt1, Mast3, Unc5a, Rgl1,
Taf7, Tnfrsf11a, Kctd11, Fat3, Rps3, Rabgap1, Srgap3, TPTE2, Nras, Fbxl17, ZNF546, Prpf18, Prrg3, Adam19, Pdxk, Scrt2, Lin28b, Cep170b, St8sia1, Bcl2l15, Rwdd4a, Eno2, Itpripl2, Lrrc19, Lhfpl3,
Csnk1g3, Rufy2, Arf3, Erc1, KIAA2026, Fnbp1, Rnasel, Slc39a14, Tmem178b, Gabra2, Cep76, Lonrf1, Cry2, SLX1A, Rasa2, Slc1a7, Zfp827, Arl4c, Mtx3, Nacc2, Hk2, Tbc1d22b, Ado, Cwf19l2, Cysltr1,
Tmem200a, Stard8, Snrpb2, Ssr1, Slc6a17, Pofut1, Tbc1d13, Sin3a, Spock2, Mmp12, Synpo2l, Tdrd1, Akap7, Ss18l1, Tcf4, Cd28, Arl14epl, Ptdss1, Wdr26, Mef2a, Cstf3, Gmeb1, Pappa, Ubac1, Eif2s1,
C8ORF48, Tmem167, C16ORF91, Mtfr2, Zfp462, Armc2, Synj2bp, Zc3h12d, Maf

Set: mmu-miR-466m-3p
